Gene list: dorsal lateral geniculate nucleus, left
Species: Homo sapiens
Database: Harmonizome dataset Allen Brain Atlas Adult Human Brain Tissue Gene Expression Profiles
Set type: tissue
Association: gene-tissue associations by differential expression of gene across tissues
Measurement: gene expression by microarray

High expression (1442):
LOC728743, ITSN2, KDM7A, CTIF, ETV6, MYRFL, RBM19, RUBCNL, GOLGA8CP, STK35, ESYT2, DDX4, ABCB10, PKM, TSHZ2, TRPM4, TCAF2, GUCY1A2, AP1S3, LRRC66, PPP2R5D, LRRC49, SHOX2, MAP3K20, SMAGP,
TRPM2, HDAC9, WNT16, CHRNA2, RASSF3, LSM12, MFN2, CHRNA5, RETREG1, ICA1, CATSPERT, PYGM, TMEM65, SPATA22, DENND2D, CPLX1, ADCY8, NOTCH4, ESRRA, KIZ, NDRG4, INGX, ARHGEF16, ABCA9, DEFB1,
PTCHD4, TLCD3B, CEND1, ABCA6, ITGA8, PDE4D, VAC14, RAB35, CNTN4, ZDHHC5, NELFB, MPP1, MYH7B, SEPTIN6, TTBK2, CD99L2, TNFAIP2, GSG1L, INA, AGPAT3, LIMK1, USB1, FSTL4, ADAM23, CLMP,
NMT2, GREM2, N4BP3, LY6S-AS1, KDM7A-DT, BRSK1, TESK1, FLJ23867, CHRM2, ATP10A, CALML3, CDC42BPA, DIRAS1, LATS2, SH2D4A, COL4A3, BCL3, KCNQ3, FAM209A, HERC2, MYO9A, CHAC1, TENM4, OSBPL2, TNNT1,
CDS1, CDK16, GRAMD1B, HMGXB3, RORA, B3GNT7, MAP4K2, TRIM37, KAZALD1, CLEC2L, VEGFC, NFE2L1, CDYL, HARS1, FZD10-AS1, OXGR1, STAR, TAB3, KNDC1, UBE4B, PPP3CC, VGLL3, EML4, ATP1B3, ZZEF1,
SACS, PPP1R17, CMPK2, RAB11FIP5, CNTROB, WNT5B, CENPO, OR3A2, ASAP1, STPG1, GSR, SLC16A6P1, RSRC1, CDCA7, PLEKHA6, NR2F1, ARHGEF35, C6orf47, IFT57, PTPRH, EPS15L1, GTF2IRD1, APOL2, AMOTL1, PDE3A,
ATP2A1, SLC16A6, C6orf120, TMEM143, IRAG1, ARL4C, CRACR2A, SPHK2, LYPD5, OXCT2, TSPAN14, LINC01521, PTPRS, THSD4, COL4A4, RCC2, MATN4, GPR161, ARHGAP35, PRICKLE1, ADARB2, ANO8, SCRT1, SLC2A6, IGF1R,
DSCAM, ARHGEF7, KIAA0232, B3GALT4, IL17RC, HLA-DOB, MTMR4, CREB3L3, STXBP5, FASTK, LINC00652, HS6ST3, TGFBR2, VSIG10, ILRUN, RASGRP3, SYCP1, PAPPA, TRAF5, SEC14L4, PLEKHM1, CARD11, SLC24A3, SCN4B, ST8SIA1,
TMEM108, HAPLN4, FZD8, HHIPL1, LPCAT4, VAV3, SRPRA, SLC7A5, SLFN11, FIGNL1, ARHGAP44, RNF19B, ACSL5, TNFRSF19, FABP4, PDE4A, LETM1, RNFT2, PCDHA3, TMCC2, TES, SLC22A3, UBAP1, MAST2, PGP,
HDAC5, RABEP2, ASB13, CPNE7, NTNG1, LOC90784, MMP15, LILRB3, SLC38A1, FRAS1, SLC12A8, PAQR9, RAD54B, AP2A1, MIR4435-2HG, BMP5, ZNF295-AS1, ZNF684, ELMO1, TRIM44, NSMCE2, GRIP2, ADGRB1, SLC35C1, SV2A,
OR6C2, FAM110A, LOC283683, CUL1, PPP1R14B, ADCY3, PLA2G3, CEBPB, AKAP13, ARHGEF11, F5, MRPL35, HEBP2, DLG5, SLC47A1, ALKBH5, EPHA3, YWHAH, CDKL2, ISM1, RALB, SLC39A13, TANGO2, BTNL9, CARD9,
CAMTA1, REPS2, GOLGA8O, CNTNAP1, LSAMP, IRAK1, MLPH, CACNA1C, LRR1, SLC20A1, VAPB, PTGER4P2-CDK2AP2P2, MYL2, EQTN, SLC25A40, MTCL3, TNFRSF21, LHFPL3, PPARGC1A, FER1L4, AFF1, OPA3, MAP1B, UNC5B-AS1, TMPPE,
SCN1A, RIMKLA, RNF182, BRD2, PANK1, ZBTB1, SORL1, TBC1D30, OR2M4, PBX4, RNF126, PNKD, TAX1BP1, SIAH3, MAP4, FKBP2, PRSS38, SETD7, SCAP, ARMC9, AIFM3, PRKG2, IQCF2, PCARE, MEX3B,
KIF1A, PC, BARD1, HCN2, SYTL3, TUBG1, ITSN1, ELAPOR2, VWC2L, MAP1A, DHX37, STMN3, OPN1MW, TCIRG1, ZFHX3, SANBR, SLC23A2, REEP5, APLP2, ANXA6, CAMTA2, HSPA12B, CHST8, C4orf33, CS,
RHOBTB2, UBE2O, ATF4, SLC6A17, SYT15, RAB3GAP2, DUSP4, ACO2, EIF2AK3, RDH12, CAPN1, TGFB3, GOLIM4, OSBPL6, POFUT4, GSK3B, GRAMD2A, NEFM, PPP1R3D, TIPARP, SLC35B4, CKMT1A, SPOCK1, TINCR, SNCG,
APBA1, NBPF4, ANK2, RELL2, ERG28, VASP, JAK1, PANX3, HERPUD1, STC2, UNC13C, GAPVD1, STXBP1, MYO5B, WNT3, RRP12, SMARCA4, C8orf82, CEACAM22P, FRMPD1, TLCD2, SLC38A7, ATP1A3, APC, SCN1B,
CHAC2, DYNC1H1, SLC25A19, TLK1, ASNS, CDADC1, PARVA, FAM209B, DPY19L2P4, MYH10, PLEKHA7, USP35, ITGA5, MYO19, SHISAL1, ANGPT2, RNF19A, CMYA5, ATXN2, PRMT8, SMCO2, CNOT1, DQX1, RIPK1, TLE1,
CTPS1, CYSRT1, VPS4A, TACC3, C6orf132, ATAD1, ESRRB, HPS1, LUZP1, KAT2A, SHISA9, ABHD12B, PRXL2A, FAM220A, ANKRD7, CNTN5, TRNP1, CNNM2, KCNA1, KIF11, SKAP1, ZBTB7B, SLC1A7, NDUFS1, ZNF516,
HYAL3, PLCD4, KIFC3, MADCAM1, DNAJC18, TAP1, CENPK, DPYS, AHNAK2, YPEL4, OXNAD1, KLHL41, SPINK8, CCDC184, CCDC137, PARVB, KIF7, DOK7, HDLBP, OR2A9P, NEAT1, LCP1, SYT3, SNPH, SHQ1,
ARHGAP31, STXBP6, EEA1, WEE2-AS1, PCTP, LRRC8C, MTUS2, SMG5, CILK1, TRIM6, CBX2, MRPL34, MOGAT1, SPOCK2, CIB2, CHRNA4, RETREG2, ENTREP3, SGPP2, REC8, FAM124B, PMM2, ATP6AP2, SH3RF2, DHX57,
AMMECR1, CETP, MEAK7, LRTM2, TKTL1, POLRMT, INTS9, LRPPRC, PCYT1B, NEXN, TMEM41A, DAZAP1, RGS3, BMP2K, ACAT2, TBC1D16, KCMF1, FAM222B, OR1E1, MOSPD1, SIPA1L3, EPN3, ASPNAT, EIF4E2, TTLL5,
STARD9, MIR3667HG, MCF2, ASAP3, ADGRA2, NFYC, KATNAL2, IFI27L1, SYNPO2, FAM135A, TANC1, VEGFA, DYSF, PPARD, ACSL6, PTK7, SLC19A2, TADA2B, TENM2, DOCK9, REEP2, RET, TIE1, F8A1, MPDU1,
LSS, PDE5A, MIMS2, UXS1, MFSD2A, TIGD5, CKMT1B, SPHAR, NEFL, GOLGA2, TNIP1, TRAF7, ZNF875, SLC35E1, PITPNM1, SMPX, SOX7, ELOVL4, ANKRD9, STK24, PPTC7, RUSC1, PLEKHG1, ENAH, LINC00997,
HHAT, CELF2, GOLGA6L9, SIRPB1, SPOCD1, DNA2, NOD1, MACROD2, KCTD17, COL23A1, EME1, EPB41L1, LOC645181, TMUB1, RNF185, CYCS, NKAPL, NHLRC4, ARL8B, MAST1, OSBPL5, OBSCN, PEX26, PALM3, ROBO4,
FRAT2, ATP10D, LOC729305, NAA80, HMGB3P6, STBD1, SLC9B2, PLAUR, PSMA4, PITPNA, FHDC1, MARCHF3, ABHD3, PPFIBP1, POM121B, RNF157, ZNF284, FOXD4L4, SLC27A4, RASSF4, FZD10, PIM1, DYNLT5, TRIM69, CABLES2,
MNMIP1, RALBP1, GRAP, NR2E3, C20orf96, KLF7, SCN8A, HCN4, SH3BGRL3, PSEN2, DENND4B, BMPR2, SLC4A3, IMPDH1, PIM3, LARP1, RSPO3, GDI1, ALDH8A1, MEI1, NADSYN1, SLC16A5, BEND6, ARHGAP5, HERC2P2,
XPR1, MRPL47, STMN2, EMB, MAPRE2, MMACHC, TMEM127, DNAAF5, YARS1, CSNK1G2, PSMD3, NR2F1-AS1, FAM199X, MMP25, RREB1, GARS1, OR2A20P, KIF3C, FAM20A, RFX5, LOC338620, LOC145837, CRMA, ABHD17A, ADM,
ARMH4, XPOT, EIF5A2, RHBDF1, LMLN, RNF26, RBFOX1, ATP5F1D, SULT2B1, CKS2, WARS1, IL6R, ARL8A, SLC7A1, ATP6V1B2, DEF8, PDHA1, PTPA, PFDN1, STN1, GALT, AP5S1, SRD5A1, ATP2B3, OC90,
SDCBP, ENTPD4, ZNF385A, ACVRL1, PPP2CA, DNAJC5, SEZ6L, TCF7L2, TPP2, VANGL1, LDLR, GNAL, BCL2L13, DBNDD1, STK40, ELAVL2, SLCO4A1, AMER1, RECK, SLFN5, SLC8A1, CUL5, ZNF629, MYO5BP2, CRACD,
TBK1, MAP7D2, ZFP64, NPEPPS, MYO18A, PTPN3, ENGASE, CD247, NDUFA1, VTI1A, RGS16, MAMDC2, PPM1E, PCP4, CTNND1, NRIP3, BCL6B, ARHGAP10, CTAGE9, CRIPTO, CIT, MTMR11, EPB41L3, KTN1, COPG1,
LITATS1, AASDHPPT, ZNF35, RUNDC3B, LINC00632, FNDC5, RGL3, FLOT1, PI4K2A, RBM15B, ATXN7L3, FASN, TEX47, ST3GAL5, H1-1, ATP5PD, NEFH, PLS1, UPB1, CLMN, JDP2, ADAM12, MRPL12, ARHGAP24, LRRTM1,
HTR1B, GALNT14, NCOA2, RCAN2, GJC1, HCFC1R1, MPZL1, MICALL2, SEMA3C, ATP1B1, NAV1, C11orf24, DNAJC25, ARHGAP27, BBS7, SLC25A24, RNF208, PTH1R, VPS36, ZDHHC15, RASGRF1, NARS1, AFG1L, PCGF1, FOXK2,
CYP2U1, AMZ1, DEFB115, NFASC, P2RY2, GAS2, EXOC2, RSU1, SLC46A3, DPP6, GPR85, GPAT3, ARFGEF1, ENG, PTAR1, MAGED2, LGI3, ESYT1, OPN3, ATP13A2, PDCD6IP, INPP5K, HSD17B7P2, LOC643923, SPIDR,
FANCI, MIR22HG, TRIM21, GALNT2, EPHX1, NOM1, REP15, HS6ST2, GBP2, TUBB3, CDC37, HOMEZ, DYNLL2, EHD4, DNAAF1, PRPSAP1, TLE5, MARCHF2, SEC31A, LOC126170, BLOC1S3, CARM1, SNAPC3, TBC1D5, PRKCH,
ENTREP1, IDH3A, SLC25A29, EIF4E3, RAB11B, ADD2, LRRC8A, CACNA2D4, MTFP1, STX1B, TOM1, CRKL, C11orf96, SLC25A51, ZNF224, GOT2, FCHSD1, DOK6, EIF4G3, PRSS55, CEP68, ACER3, PRKACA, SPTAN1, COL14A1,
IDH3G, AOPEP, BORCS6, CLCN6, RP9P, DNAJC21, ISG15, RFPL1, MICAL1, ANKEF1, TEAD4, DDA1, MMS22L, ZBTB45, MAMLD1, TAF4B, CTTNBP2, MARK4, JARID2, MCMDC2, ANKMY2, CLTB, BICD2, CLIP2, MEGF6,
CORO7, LINC00472, YWHAG, CD72, SLC7A8, HMGB3, OSBPL10, NGRN, ITGA4, NR3C2, WIPI1, PIGW, MAP2K6, FGF7, PLBD2, SLC38A5, QARS, PLS3, TBC1D4, SIKE1, SLC25A37, TAF8, FAM86C1P, ZFYVE27, ZBTB7A,
PWWP2B, CTTN, FGD4, CORO6, SLC29A1, GATD1, TENM3, SKA3, PRRT3, ARL17B, TPRX1, SLC17A6, ATP11A, CCBE1, ADORA1, KATNAL1, CLCN7, FAM53B, GULP1, PLEKHJ1, LAMB2, GUCD1, SNTG2, F8, RAB6D,
CCDC92, ZFYVE19, TPD52, RHOV, NKD1, CENPBD1P, RAI2, SLITRK6, ETHE1, MGC45800, DTX2, CNNM1, FOXF2, KIF16B, MGAT3, AAK1, DDHD2, RIPOR1, CFL1, SLC35A4, SPTBN1, ASAP1-IT1, MSRB3, CD276, LOC100129781,
DCUN1D2, SLC5A6, FAT1, NEDD4L, LOC149351, CRH, AUTS2, C1RL, DESI1, MEGF9, RASGRP2, RPP38-DT, OPA1, GFRA1, MROH5, STS, UBTD1, DLGAP4, ANO5, MGAT5, EBF4, CLDN5, GHITM, TFRC, RAB3B,
PPP1R3F, PEPD, LOC100268168, RASGEF1B, WSB1, LIN28B, FGD5, CREG1, C2CD2, KMT5A, PYGL, FNDC10, CSDC2, AKAP10, ATP8A2, LINC01590, ANO6, CAB39, GPC1, TPRG1L, CKAP4, LEF1, RAB20, PLEC, RAPGEF1,
SYNJ1, CHERP, EPDR1, TNFRSF12A, CDT1, MAP3K8, CDA, MTOR, SLC9A2, TGOLN2, RTL8C, GATAD2A, YBX3, HRH3, ZDHHC3, TRAM2-AS1, TIFA, PLEKHH2, TRIM8, DLGAP3, SLC4A8, ZBED1, JUND, LRRFIP1, PTGDR2,
ALKBH6, RNF113A, ZNF41, PCDH12, ATP2A2, KBTBD2, GGCT, ZBTB3, FAM225B, STK38L, NHSL1, ITPR3, NSMCE3, CLINT1, METTL22, UBR2, MAP7D3, SLC25A3, ABCA5, VAMP1, MNT, ZNF765, SLC39A14, SLC17A5, SLC2A1,
PRX, CTRB2, SACM1L, IGLON5, RHOJ, ATP2C1, RGS7BP, ANXA2, FLOT2, DNAJC4, NFKBIZ, RALA, PRELID2, SRC, RTL8A, NUDT8, ANKRD52, OLA1, KRT86, GPR4, SERPINB8, CAV2, DSCR4, SMAD2, MYO15A,
CLEC16A, PRUNE2, STX16, TMEM184C, CHRNB1, DOCK6, HEG1, PLEKHM3, MRPS15, TBC1D17, APC2, CA5A, CEBPD, ZMAT4, MAP6, FEM1C, SYCP2, B4GALT6, TRIM45, SH3PXD2A, FLI1, CLYBL, TECPR2, ANXA7, PDGFRL,
LINC02907, SCP2, ATAD3A, ADGRG6, HRCT1, LRBA, PEDS1-UBE2V1, BLTP1, ADRA1D, HDHD2, SCML1, TBX2, GEN1, WNK2, BCAT1, RABGEF1, ABHD11, EIF4G2, SLC25A15, SNAP91, SLC16A4, SPECC1, MAN1A2, KCNE4, RASSF5,
WASL, KCNC4, NSUN3, PVALB, MTLN, ZNF367, CTAGE11P, KIF23, RBBP8NL, PDZD8, CDCA8, SDHCP2, PEDS1, CAAP1, DNER, CDR2L, SOD3, TMEM204, DIP2C, COX7B, CAVIN3, M1AP, KBTBD3, DEXI, ERRFI1,
RGS8, MAP9, VCX2, APOL1, SENP5, HMGB3P22, SEMA7A, PALD1, SLC25A10, VMA22, TMEM50B, XYLT2, SNCAIP, HNRNPAB, ANTXR1, WDFY3-AS2, ST8SIA6, PCOLCE2, TMPRSS9, PLAGL1, VCX, MPO, CLEC1A, EOGT, ODF2L,
TGFBR3, EFTUD2, EXTL2, NIPA1, BSG, ITGA7, CCNB1, CAMSAP2, NT5M, E2F7, IFNAR1, UPP1, RASIP1, GATD3, KRT31, CRTAC1, TBC1D9B, DDX28, NLN, BBS5, ETS1, BORCS8, HELZ, PDZD11, CD93,
LRRC46, PRCP, TP53TG3, WASHC2C, POU2AF1, TMEM45B, LCNL1, MTSS2, SURF2, ADCY9, PCCA, PIK3CA, RWDD1, ELMOD1, UBE3C, C2orf72, ATOH8, CRIM1, OR7G1, PPIA, PLA2G6, CCDC122, DNAJB6, USF2, FLII,
COPA, ELOVL6, MORC2, XKR9, AKR1C4, LOC728819, GDPD5, OGDHL, ASB2, DHX58, DIPK1B, FCHSD2, TUBA1B, WASHC2A, SLC25A20, ANXA2P1, CPT1A, TNPO2, SDR16C5, COL4A2, EML1, DHRS2, FAM86C2P, PARM1, URB1,
PFKFB2, TRPC3, NEO1, CKMT2, TRPC1, FOXD4L3, TOR4A, CHI3L1, KCNAB1, USP33, SERTAD1, NRDC, SERPINB9, OXSR1, KRAS, ATP6V1E1, PPP1R10, C1QTNF2, ARFGEF2, HDAC7, TRIM47, FOXQ1, TTC39A, ERCC6, PPIAL4A,
TNFRSF10A, TMEM97, KIF21A, PPIL3, CCDC93, MINDY4, ACSL3, RCCD1, CPEB3, SH3KBP1, SCRN1, CEBPE, IDI2, SEMA6B, STARD4, FAM167B, NQO2, MRPL27, ZNF385B, RAB3C, TTC39B, TCEANC2, LRRC39, NAPG, SREBF2,
PSCA, MAB21L2, ANK3, DRC9, NCOA7, TAF3, ZNF423, DNAJC27, BRI3BP, NPRL3, RP9, SLC5A4, KREMEN1, HSFY1, FURIN, HTR7, NOSTRIN, MLF1, ANKS1A, PHACTR2, SOX11, DYNLT3, SLC67A1, CHML, WDR37,
KIF25, MINK1, NMNAT1, IFNAR2, CYP2J2, LOC100129434, SLC30A1, MTFR1L, PLEKHA8, GZF1, HTT, FGF7P6, ACR, SVIL, FAM43B, USP40, VPS18, TBX3, TRAPPC1, DDR2, GNPTG, GAS6, ELOVL7, NPR2, CRIPTO3,
METTL2A, CHFR, ANXA3, UHRF1, FABP6, MATN3, TUBA8, PLEKHA4, ITGB1BP2, CCDC25, FAM193B, TRMT10A, CASP10, PES1, NECTIN1, GART, DNAAF9, EML2, CYFIP1, KCNA4, CDV3, DLX3, MAP3K1, NDUFAF3, DMBX1,
PPP1R13L, CHM, RAB3GAP1, RUFY1, CPSF3, ST3GAL3, MTHFD2, SLC52A3, AFAP1-AS1, TMEM131, THAP4, PMAIP1, SOX14, ADORA2A, EIF4EBP2, ACBD5, RHEB, HCP5, LCE5A, ARHGEF6, C6orf136, CLUH, CYP3A7, IL17RA, AKT1S1,
ZNF503, NUDT3, VMP1, PGCKA1, CHRNA6, NCLN, PIK3CB, USP32, LGALS3, INPP5J, VSTM5, GLB1L, SLC43A2, PLA2G7, PTPRB, ADGRL4, CLN8

Low expression (180):
RPL32, RPL10A, RPS17, RPS18, RPL29P2, RPL29, RPL35A, RPL13AP3, EIF3E, SNHG8, RPS24, RPL6, NANOS1, RPL7, H3C7, RPS27A, LINC00623, KRT10, ZNF350, H4C4, LOC729973, TMEM263, RPL21, PIGF, NACA,
NIFK, CEP70, H3C8, RPL15, RPL31, RPL22, RPL12, RPL31P11, LOC100286946, CKLF, DANCR, ESD, UCHL3, RPS14, GSTM3, RPL21P44, LSM3, RPL37, RPL35, PAIP1, LOC648771, FXYD6, HNMT, H3C4, RPL23,
RPL26, RPL36, SNRPEP4, RPS21, CA8, RPS2P32, MGAT4A, GPC6, EXOSC1, DNLZ, H4C5, POLR2L, DNAJA1, MAGOHB, TTC9, ALYREF, MAGEH1, FLJ44635, RPS29, ZBTB44, TRMT5, ZNF639, MPLKIP, NMB, RPL36A,
BRINP3, SSR4, RPLP0, ZNF267, NAA35, H2BC4, RPS15, HMGN2P15, RPL9, LOC390282, H2AC8, NAE1, H3-5, CDC16, H2BC8, KRABD5, PPP2R2A, PNCK, SP4, RNASEH2B, RPL13AP5, HNRNPC, H2BC15, IFI6, WTAP,
CNPY2, LRRTM3, RPLP0P2, TSPAN19, SMIM20, ST3GAL6, POLR3GL, SELENOM, UBA52, NXPH1, CCT4, PFDN5, RPS15A, IFIT1, ARHGEF17, HNRNPR, YAE1, RPS3A, FRRS1L, ARPC2, RPL23A, SRSF10, RPL27, LOC728392, ZNF483,
PDCD2, RPL18AP3, KCNK10, RXYLT1, SWI5, RPS19, NETO2, RPL39, LAMTOR4, EIF3L, RPL13AP6, HMGN2P46, SNHG29, LMAN2L, RARS1, RPL8, EEF1G, RPL24, HMGN2, RPL18, RPS11, GAS5, RPL11, EXOSC4, RPS8,
H3C13, EEF1A1, RPL38, RPS27, UNC50, SNRPE, NUP133, COG6, RPS7, SCN3A, H3C2, LOC148430, UNC5A, TPT1P4, RPS5, PLPP5, SRRD, HS3ST4, RPL13AP20, BCCIP, SEPTIN7P9, TSN, RPS12, CTDSPL2, LSM8,
RPH3A, RPL28, RRP7BP, UBE3D, GNG4
